Gene set: a11
Species: Homo sapiens
Database: Harmonizome dataset GeneRIF Biological Term Annotations
Set type: biological term
Association: gene-biological term associations from literature-supported statements describing functions of genes
Measurement: association by literature curation

Genes (10):
HOXA11, HLA-B, ANXA11, STAT3, HLA-A, ANXA7, GSTA1, HMOX1, HOXA10, CDKN1A
